# short-rib thoracic dysplasia 10 with or without polydactyly

Organism: Homo sapiens
Source: Alliance of Genome Resources disease annotations
Evidence codes: IAGP association of genotype and phenotype

An asphyxiating thoracic dystrophy that has material basis in homozygous or compound heterozygous mutation in the IFT172 gene on chromosome 2p23.

Associated genes (1):
- IFT172 (intraflagellar transport 172): implicated, IAGP

Identifier: DOID:0110091
Synonyms: SRTD10
Parent terms: is a asphyxiating thoracic dystrophy; is a autosomal recessive disease
